17115125-SuppTable6
Homo sapiens, Enrichr library GeneSigDB

Study: PMID:17115125
Set type: gene signatures transcribed from tables of published papers
Resource: https://pubmed.ncbi.nlm.nih.gov/22110038/

Genes (72):
- ABHD2 (abhydrolase domain containing 2, acylglycerol lipase)
- ADH7 (alcohol dehydrogenase 7 (class IV), mu or sigma polypeptide)
- AJAP1 (adherens junctions associated protein 1)
- AKR1B10 (aldo-keto reductase family 1 member B10)
- AKR1C1 (aldo-keto reductase family 1 member C1)
- AKR1C2 (aldo-keto reductase family 1 member C2)
- AKR1C3 (aldo-keto reductase family 1 member C3)
- ALDH3A1 (aldehyde dehydrogenase 3 family member A1)
- ATP6V0A4 (ATPase H+ transporting V0 subunit a4)
- C1orf53 (chromosome 1 open reading frame 53)
- C9orf152 (chromosome 9 open reading frame 152)
- CABYR (calcium binding tyrosine phosphorylation regulated)
- CBR3 (carbonyl reductase 3)
- CCHCR1 (coiled-coil alpha-helical rod protein 1)
- CDKN1C (cyclin dependent kinase inhibitor 1C)
- CHPT1 (choline phosphotransferase 1)
- CX3CL1 (C-X3-C motif chemokine ligand 1)
- CYP1B1 (cytochrome P450 family 1 subfamily B member 1)
- DCPS (decapping enzyme, scavenger)
- EPB41L2 (erythrocyte membrane protein band 4.1 like 2)
- EXOSC10 (exosome component 10)
- FDPS (farnesyl diphosphate synthase)
- FOXA2 (forkhead box A2)
- FZD8 (frizzled class receptor 8)
- GADD45B (growth arrest and DNA damage inducible beta)
- GPX2 (glutathione peroxidase 2)
- H3-3B (H3.3 histone B)
- HIPK2 (homeodomain interacting protein kinase 2)
- HTATIP2 (HIV-1 Tat interactive protein 2)
- IL4R (interleukin 4 receptor)
- KHSRP (KH-type splicing regulatory protein)
- KIAA0513 (KIAA0513)
- KLHDC7A (kelch domain containing 7A)
- LAMB3 (laminin subunit beta 3)
- MAOB (monoamine oxidase B)
- ME1 (malic enzyme 1)
- MT1F (metallothionein 1F)
- N4BP1 (NEDD4 binding protein 1)
- NICN1 (nicolin 1, tubulin polyglutamylase complex subunit)
- NISCH (nischarin)
- NQO1 (NAD(P)H quinone dehydrogenase 1)
- NT5E (5'-nucleotidase ecto)
- NXN (nucleoredoxin)
- PANK1 (pantothenate kinase 1)
- PCSK6 (proprotein convertase subtilisin/kexin type 6)
- PHEX (phosphate regulating endopeptidase X-linked)
- PIM3 (Pim-3 proto-oncogene, serine/threonine kinase)
- PIR (pirin)
- PLEKHS1 (pleckstrin homology domain containing S1)
- PPP1R8 (protein phosphatase 1 regulatory subunit 8)
- PRDX1 (peroxiredoxin 1)
- PRXL2B (peroxiredoxin like 2B)
- RDH11 (retinol dehydrogenase 11)
- RHOU (ras homolog family member U)
- RPL35A (ribosomal protein L35a)
- SAA4 (serum amyloid A4, constitutive)
- SEC14L3 (SEC14 like lipid binding 3)
- SLC2A1 (solute carrier family 2 member 1)
- SPON2 (spondin 2)
- SRPX2 (sushi repeat containing protein X-linked 2)
- SUSD4 (sushi domain containing 4)
- SYNE3 (spectrin repeat containing nuclear envelope family member 3)
- TALDO1 (transaldolase 1)
- TCF7L1 (transcription factor 7 like 1)
- TFEB (transcription factor EB)
- TKT (transketolase)
- TLE2 (TLE family member 2, transcriptional corepressor)
- UCHL1 (ubiquitin C-terminal hydrolase L1)
- UGT1A6 (UDP glucuronosyltransferase family 1 member A6)
- USP42 (ubiquitin specific peptidase 42)
- WNK4 (WNK lysine deficient protein kinase 4)
- ZNF232 (zinc finger protein 232)
